Set: pank4
Organism: Homo sapiens
Source: Harmonizome dataset GeneRIF Biological Term Annotations
Set type: biological term
Association: gene-biological term associations from literature-supported statements describing functions of genes
Measurement: association by literature curation
pantothenate kinase 4. This gene encodes a protein belonging to the pantothenate kinase family. Pantothenate kinase is a key regulatory enzyme in the biosynthesis of coenzyme A (CoA) in bacteria and mammalian cells. It catalyzes the first committed step in the universal biosynthetic pathway leading to CoA and is itself subject to regulation through feedback inhibition by CoA. This family member is most abundant in muscle but is expressed in all tissues. [provided by RefSeq, Jul 2008] (NCBI Entrez Gene Database, 55229)

Genes (2):
PANK4 PKM
